# CD8+ T helper 1 cell, Plasma

Organism: Homo sapiens
Source: CellMarker 2.0
Tissue: Plasma
Condition: normal

Marker genes (1):
- CXCR3 (C-X-C motif chemokine receptor 3): experiment (PMID 32446964)

Papers: Autoantibody-positive healthy individuals with lower lupus risk display a unique immune endotype. The Journal of allergy and clinical immunology 2020 (PMID 32446964)
